Organism: Drosophila melanogaster
Source: FlyEnrichr library Anatomy GeneRIF Predicted zscore
Set type: genes predicted for the term from their co-expression with genes already linked to it

Genes (17):
- Galk (Galactokinase)
- par-1 (par-1)
- tsl (torso-like)
- Cds (CDP-diacylglycerol synthase)
- Sac1 (Sac1 phosphatase)
- glob1 (globin 1)
- Cyp6g1 (Cytochrome P450 6g1)
- Mbs (Myosin binding subunit)
- ninaE (neither inactivation nor afterpotential E)
- cry (cryptochrome)
- atk (artichoke)
- tau (tau)
- anchor (anchor)
- Itpr (Inositol 1,4,5,-trisphosphate receptor)
- Nep4 (Neprilysin 4)
- trp (transient receptor potential)
- mib2 (mind bomb 2)

Set: adipose system
